# smooth endoplasmic reticulum

Organism: Gallus gallus
Source: Gene Ontology annotations
Aspect: cellular component
Evidence codes: IBA biological aspect of ancestor; IEA electronic annotation

The smooth endoplasmic reticulum (smooth ER or SER) has no ribosomes attached to it. The smooth ER is the recipient of the proteins synthesized in the rough ER. Those proteins to be exported are passed to the Golgi complex, the resident proteins are returned to the rough ER and the lysosomal proteins after phosphorylation of their mannose residues are passed to the lysosomes. Glycosylation of the glycoproteins also continues. The smooth ER is the site of synthesis of lipids, including the phospholipids. The membranes of the smooth ER also contain enzymes that catalyze a series of reactions to detoxify both lipid-soluble drugs and harmful products of metabolism. Large quantities of certain compounds such as phenobarbital cause an increase in the amount of the smooth ER.

Genes annotated directly (2):
- RYR2 (ryanodine receptor 2): is active in, IBA | located in, IEA
- RYR3 (ryanodine receptor 3): is active in, IBA

Genes annotated directly: located in, IEA (4):
DMTN LOC107050103 PSEN1 TH

Further genes annotated to more specific terms (4):
- STX17 (syntaxin 17)
- NAPEPLD (N-acyl phosphatidylethanolamine phospholipase D)
- FTCD (formimidoyltransferase cyclodeaminase)
- PGRMC1 (progesterone receptor membrane component 1)

Identifier: GO:0005790
Synonyms: SER; smooth ER
Parent terms: is a endoplasmic reticulum
Child terms with annotated genes: smooth endoplasmic reticulum membrane (4)
